# sodium ion transmembrane transport

Organism: Homo sapiens
Source: Gene Ontology annotations
Aspect: biological process
Evidence codes: IBA biological aspect of ancestor; IDA direct assay; IEA electronic annotation; IGI genetic interaction; IMP mutant phenotype; ISS sequence or structural similarity; TAS traceable author statement

A process in which a sodium ion is transported from one side of a membrane to the other by means of some agent such as a transporter or pore.

Genes annotated directly (47):
- ATP1A2 (ATPase Na+/K+ transporting subunit alpha 2): involved in, IGI with UniProtKB:P05027 PMID:18052210
- SLC24A4 (solute carrier family 24 member 4): involved in, IDA PMID:26631410
- UNC80 (unc-80 subunit of NALCN channel complex): involved in, IDA PMID:34929720; IBA
- HCN3 (hyperpolarization activated cyclic nucleotide gated potassium channel 3): involved in, IDA PMID:16043489; IMP PMID:22748890; IBA
- HCN1 (hyperpolarization activated cyclic nucleotide gated potassium channel 1): involved in, IMP PMID:22748890; IBA
- SCNN1G (sodium channel epithelial 1 subunit gamma): involved in, IDA PMID:24124190; IBA
- ANO6 (anoctamin 6): involved in, IGI with SLC8A1 PMID:25589784
- ASIC2 (acid sensing ion channel subunit 2): involved in, IBA; IEA
- HCN2 (hyperpolarization activated cyclic nucleotide gated potassium and sodium channel 2): involved in, IMP PMID:22748890; IBA
- SLC4A8 (solute carrier family 4 member 8): involved in, IDA (has start location external side of plasma membrane; has end location cytoplasmic side of plasma membrane) PMID:11133997; IEA
- SCNN1B (sodium channel epithelial 1 subunit beta): involved in, IDA PMID:24124190; IBA
- ATP1A4 (ATPase Na+/K+ transporting subunit alpha 4): involved in, IGI with ATP1B1, ATP1B3 (occurs in sperm) PMID:16861705; ISS (occurs in sperm; occurs in membrane raft)
- SCN11A (sodium voltage-gated channel alpha subunit 11): involved in, IBA; IEA
- GRIN1 (glutamate ionotropic receptor NMDA type subunit 1): involved in, IDA PMID:7679115
- ATP1A1 (ATPase Na+/K+ transporting subunit alpha 1): involved in, IGI with UniProtKB:P05027 PMID:18052210
- HCN4 (hyperpolarization activated cyclic nucleotide gated potassium channel 4): involved in, IMP PMID:22748890; IBA
- PKD2L1 (polycystin 2 like 1, transient receptor potential cation channel): involved in, IDA PMID:10517637
- KCNK1 (potassium two pore domain channel subfamily K member 1): involved in, IDA PMID:21653227
- SCNN1A (sodium channel epithelial 1 subunit alpha): involved in, IDA PMID:24124190; IBA
- SCN4B (sodium voltage-gated channel beta subunit 4): involved in, IDA PMID:20226894
- PKD2 (polycystin 2, transient receptor potential cation channel): involved in, IDA PMID:11252306; IMP PMID:27071085
- SLC12A3 (solute carrier family 12 member 3): involved in, ISS; IBA; IEA
- SLC4A4 (solute carrier family 4 member 4): involved in, IDA (occurs in plasma membrane) PMID:10069984; IEA
- SLC8A2 (solute carrier family 8 member A2): involved in, ISS; IBA; IEA; ISS (occurs in plasma membrane) PMID:8021246
- SLC8A3 (solute carrier family 8 member A3): involved in, ISS; IBA; IEA
- SLC24A1 (solute carrier family 24 member 1): involved in, IDA PMID:26631410
- SLC9A3 (solute carrier family 9 member A3): involved in, TAS
- SLC4A9 (solute carrier family 4 member 9): involved in, ISS
- SCN5A (sodium voltage-gated channel alpha subunit 5): involved in, IDA PMID:14500339; IDA PMID:19943616; IDA PMID:21051419; IMP PMID:21895525; 5 more
- SLC24A3 (solute carrier family 24 member 3): involved in, IDA PMID:26631410
- SCN1B (sodium voltage-gated channel beta subunit 1): involved in, IDA PMID:18464934; IDA PMID:21051419; IBA
- SCN3B (sodium voltage-gated channel beta subunit 3): involved in, IDA PMID:20226894; IBA
- SLC8A1 (solute carrier family 8 member A1): involved in, IGI with ANO6 PMID:25589784; IMP PMID:25589784; IBA
- ATP1B3 (ATPase Na+/K+ transporting subunit beta 3): involved in, IGI with ATP1A4 (occurs in sperm) PMID:16861705
- SCN10A (sodium voltage-gated channel alpha subunit 10): involved in, IDA PMID:9839820; IBA
- SLC9A8 (solute carrier family 9 member A8): involved in, IDA PMID:15522866; TAS; IEA
- NALCN (sodium leak channel, non-selective): involved in, IDA PMID:34929720; ISS; IEA
- SLC9A5 (solute carrier family 9 member A5): involved in, IDA PMID:10692428; TAS; IEA
- ASIC5 (acid sensing ion channel subunit family member 5): involved in, IEA; IBA
- UNC79 (unc-79 subunit of NALCN channel complex): involved in, IDA PMID:34929720
- TPCN2 (two pore segment channel 2): involved in, IDA PMID:30860481
- NALF1 (NALCN channel auxiliary factor 1): involved in, IDA PMID:34929720
- ASIC1 (acid sensing ion channel subunit 1): involved in, IDA PMID:22760635; ISS; IBA
- SLC24A2 (solute carrier family 24 member 2): involved in, IDA PMID:26631410
- ATP1B1 (ATPase Na+/K+ transporting subunit beta 1): involved in, IGI with ATP1A4 (occurs in sperm) PMID:16861705
- SCN4A (sodium voltage-gated channel alpha subunit 4): involved in, IDA PMID:12766226; IDA PMID:30190309; IBA
- GRIN2A (glutamate ionotropic receptor NMDA type subunit 2A): involved in, IDA PMID:36117210; IDA PMID:38538865

Genes annotated directly: involved in, IEA (59):
SLC13A2, SCN2B, SLC5A9, SLC17A3, SLC17A4, SLC4A5, P2RX7, KCNK9, SLC13A4, SLC9B2, SLC34A3, TRPM5, SLC5A5, SLC41A3, SLC13A3, SLC20A1, TMEM43, SLC24A5, WNK1, STK39, WNK4, SLC17A1, SLC4A10, SLC17A2, SLC38A2,
MCOLN3, SLC5A8, SLC13A1, SLC38A5, SHROOM2, SLC8B1, SLC17A7, OSR1, SLC4A7, KCNK3, SLC38A4, A0ABB0MV19, SLC5A12, SLC28A3, SLC5A10, SLC5A3, SLC41A1, SLC60A2, SLC34A2, TRPV3, TPCN1, SLC23A1, SLC9B1, SLC17A8, TMEM65,
CHP1, SLC13A5, SLC4A11, MCOLN1, SLC20A2, CNNM4, SLC5A11, SLC38A1, SLC17A6

Genes annotated directly: involved in, TAS; IEA (6):
SLC9A7, SLC9A4, SLC9A2, SLC9A9, SLC9A1, SLC9A6

Genes annotated directly: involved in, IBA (30):
SCN3A, SCN1A, SCN9A, SLC12A1, ASIC4, SLC12A2, SLC6A15, ASIC3, SLC6A14, SLC6A1, SLC6A17, SLC6A7, SCN8A, SLC6A11, SCNN1D, SLC6A16, SLC6A12, SLC6A5, SLC6A8, SCN7A, SLC6A9, SLC6A20, SLC6A2, SLC6A6, SLC6A3,
SLC6A13, SLC6A19, SCN2A, SLC6A4, SLC6A18

Complexes and other annotated entities (8):
- NALCN channelosome complex: involved in, IDA PMID:34929720
- Nav1.3 voltage-gated sodium channel complex, SCN1B-SCN2B variant: involved in, IEA
- Nav1.6 voltage-gated sodium channel complex, SCN1B-SCN2B variant: involved in, IEA
- Nav1.7 voltage-gated sodium channel complex, SCN1B-SCN2B variant: involved in, IEA
- Sodium/proton exchanger complex, NHE1-CHP1 variant: involved in, IEA
- Sodium/proton exchanger complex, NHE1-CHP2 variant: involved in, IEA
- Sodium/proton exchanger complex, NHE1-CHP3 variant: involved in, IEA
- Sodium/proton exchanger complex, NHE3-CHP1 variant: involved in, IEA

Further genes annotated to more specific terms (19):
- SLC9C2 (solute carrier family 9 member C2 (putative))
- SLC34A1 (solute carrier family 34 member 1)
- FXYD2 (FXYD domain containing ion transport regulator 2)
- SLC5A2 (solute carrier family 5 member 2)
- ATP12A (ATPase H+/K+ transporting non-gastric alpha2 subunit)
- FXYD7 (FXYD domain containing ion transport regulator 7)
- SLC5A6 (solute carrier family 5 member 6)
- ATP4B (ATPase H+/K+ transporting subunit beta)
- SLC9C1 (solute carrier family 9 member C1)
- FXYD1 (FXYD domain containing ion transport regulator 1)
- ATP4A (ATPase H+/K+ transporting subunit alpha)
- FXYD6 (FXYD domain containing ion transport regulator 6)
- FXYD5 (FXYD domain containing ion transport regulator 5)
- ATP1B2 (ATPase Na+/K+ transporting subunit beta 2)
- SLC5A1 (solute carrier family 5 member 1)
- FXYD4 (FXYD domain containing ion transport regulator 4)
- ATP1A3 (ATPase Na+/K+ transporting subunit alpha 3)
- FXYD3 (FXYD domain containing ion transport regulator 3)
- TRPM4 (transient receptor potential cation channel subfamily M member 4)

Identifier: GO:0035725
Synonyms: sodium ion membrane transport
Parent terms: is a sodium ion transport; is a monoatomic cation transmembrane transport
Child terms with annotated genes: sodium ion export across plasma membrane (20); sodium ion import across plasma membrane (27)
